Organism: Homo sapiens
Source: Probes & Drugs

Targets (4):
- OPRM1 (opioid receptor mu 1): cellular pActivity 6.31
- OPRK1 (opioid receptor kappa 1): cellular pActivity 6.86
- OPRD1 (opioid receptor delta 1): cellular pActivity 4.42
- OPRL1 (opioid related nociceptin receptor 1): cellular pActivity 7.64

Compound: PD091323
